condensed chromosome
Bos taurus, Gene Ontology annotations

A highly compacted molecule of DNA and associated proteins resulting in a cytologically distinct structure.

Identifier: GO:0000793
Parent terms: is a chromosome
Child terms with annotated genes: condensed chromosome, centromeric region (118); condensed nuclear chromosome (54); Smc5-Smc6 complex (6)
Aspect: cellular component
Evidence codes: IBA biological aspect of ancestor; IEA electronic annotation; ISS sequence or structural similarity

Genes annotated directly (6):
- FANCD2 (FA complementation group D2): is active in, IBA | located in, IEA
- HMGB1 (high mobility group box 1): located in, ISS
- HMGB2 (high mobility group box 2): located in, ISS; IEA
- NCAPG (non-SMC condensin I complex subunit G): is active in, IBA | located in, IEA
- SMC2 (structural maintenance of chromosomes 2): is active in, IBA | located in, IEA
- TUBA1A (tubulin, alpha 1a): is active in, IEA

Genes annotated directly: located in, IEA (12):
- MSH4 (mutS homolog 4)
- SMARCA5 (SWI/SNF related, matrix associated, actin dependent regulator of chromatin, subfamily a, member 5)
- BRCA1 (BRCA1 DNA repair associated)
- NCAPD2 (non-SMC condensin I complex subunit D2)
- BAZ1B (bromodomain adjacent to zinc finger domain 1B)
- REC8 (REC8 meiotic recombination protein)
- TOP2A (DNA topoisomerase II alpha)
- RIF1 (replication timing regulatory factor 1)
- NEK2 (NIMA related kinase 2)
- MACROH2A1 (macroH2A.1 histone)
- LIG4 (DNA ligase 4)
- RAD51 (RAD51 recombinase)

Genes annotated directly: is active in, IBA (4):
- BANF2 (BANF family member 2)
- CDCA2 (cell division cycle associated 2)
- BANF1 (barrier to autointegration nuclear assembly factor 1)
- MKI67 (marker of proliferation Ki-67)

Further genes annotated to more specific terms (165):
H3-3A, CENPC, C10H14orf39, SYCE1L, SGO1, SMC5, HORMAD1, CENPP, RNF212, CENPH, SPC25, SYCP2, NCAPG2, TUBG1, CHEK1, PLK5, IHO1, WAPL, MEI4, PLK1, SKA1, CENPV, LRPPRC, AURKB, BIRC5,
SEH1L, KIF18A, LOC780876, RAD21, NDC80, SYCP2L, NSMCE4A, SYCE3, CHMP4A, TPR, PSEN2, SGO2, ZNF276, DSN1, KMT5C, KNSTRN, NCAPD3, A0A3Q1LMR9, KAT8, SMC6, TEX12, PAFAH1B1, KNTC1, SMC4, MEAF6,
KAT5, ZWILCH, SKA2, SIN3A, NIFK, H3-5, SKA3, LOC101904477, NUP37, SYCP3, CENPE, SPDL1, GPATCH11, SPOUT1, SYCE1, SYCP1, LOC781224, BUB1, CKAP5, NUP98, LOC613345, CHMP6, ZWINT, H3-4, RCC1,
RAD50, DYNC1LI1, LRWD1, NSMCE1, CHMP5, SUN2, CEBPB, INCENP, CENPL, SS18L1, RASSF2, BUB3, PPP1R12A, HSF1, BRCA2, RNF212B, BLM, CENPA, CDX2, NDE1, H3-3D, NDEL1, RAD9A, NOL6, CENPO,
BUB1B, SPAG5, NSMCE2, NUP43, MIS12, AURKA, NUP133, CENPI, DMC1, CHMP1B, KIF2C, KASH5, SPC24, TP53BP1, PSMC3IP, TTK, NUF2, ORC2, RRS1, SMC1A, HJURP, MEIKIN, CENPX, FKBP6, CENPT,
HORMAD2, KAT2B, ATRX, ANAPC16, PRP4K, LOC782601, ADD3, CHMP4C, MTBP, HUS1, KNL1, CHMP3, AGO3, CDC20, A0AAA9S2K6, SUGT1, NUP107, RAD9B, MAD1L1, TEX11, CENPB, XPO1, A0A3Q1M588, DYNLL1, CENPS,
RAD1, SHOC1, SYN1, FBXO28, TEX14, CDT1, EID3, LOC132343308, NSL1, ZW10, KIFAP3, PMF1, DNMT3L, A0A3Q1MUD5, SMC1B
